# cerebroside-sulfatase activity

Organism: Macaca mulatta
Source: Gene Ontology annotations
Aspect: molecular function
Evidence codes: IEA electronic annotation

Catalysis of the reaction: a cerebroside 3-sulfate + H2O = a cerebroside + sulfate.

Genes annotated directly (1):
- ARSA (arylsulfatase A): enables, IEA

Identifier: GO:0004098
Synonyms: cerebroside-sulphatase activity
Parent terms: is a sulfuric ester hydrolase activity
